Organism: Drosophila melanogaster
Source: FlyBase phenotype annotations (phenotypic class, or the anatomical structure affected)

Genes whose perturbation gives this phenotype (1):
- chinmo (Chronologically inappropriate morphogenesis): chinmo<1> (somatic clone) PMID:17055440

Phenotype: larval mushroom body
